Cell type: Regulatory T(Treg) cell, Spleen, Melanoma
Species: Mus musculus
Database: CellMarker 2.0
Cell Ontology: CL:0000815
Papers: Conditional Deletion of Pdcd1 Identifies the Cell-Intrinsic Action of PD-1 on Functional CD8 T Cell Subsets for Antitumor Efficacy. Frontiers in immunology 2021 (PMID 34912335)
Tissue: Spleen
Condition: Melanoma

Marker genes (6):
- Il2ra (interleukin 2 receptor, alpha chain): reported as CD25; experiment (PMID 34912335)
- Ikzf2 (IKAROS family zinc finger 2): reported as Helios; experiment (PMID 34912335)
- Foxp3 (forkhead box P3): experiment (PMID 34912335)
- Ctla4 (cytotoxic T-lymphocyte-associated protein 4): experiment (PMID 34912335)
- Klrg1 (killer cell lectin-like receptor subfamily G, member 1): experiment (PMID 34912335)
- Cd4 (CD4 antigen): experiment (PMID 34912335)
